microRNA set: UGGUACA
Species: Rattus norvegicus
Database: miEAA, miRBase Seed family mature

microRNAs (1):
rno-miR-150-3p
